# 1-phosphatidylinositol-4-phosphate 5-kinase activity

Organism: Homo sapiens
Source: Harmonizome dataset GO Molecular Function Annotations
Set type: molecular function
Association: gene-molecular function associations from curated gene annotations
Measurement: association by literature curation

Catalysis of the reaction: 1-phosphatidyl-1D-myo-inositol 4-phosphate + ATP = 1-phosphatidyl-1D-myo-inositol 4,5-bisphosphate + ADP + 2 H(+). (Gene Ontology, GO_0016308)

Genes (7):
- PIP4K2A (phosphatidylinositol-5-phosphate 4-kinase type 2 alpha)
- PIP4K2B (phosphatidylinositol-5-phosphate 4-kinase type 2 beta)
- PIP5K1A (phosphatidylinositol-4-phosphate 5-kinase type 1 alpha)
- PIKFYVE (phosphoinositide kinase, FYVE-type zinc finger containing)
- PIP5KL1 (phosphatidylinositol-4-phosphate 5-kinase like 1)
- PIP5K1C (phosphatidylinositol-4-phosphate 5-kinase type 1 gamma)
- PIP5K1B (phosphatidylinositol-4-phosphate 5-kinase type 1 beta)

Link: http://amigo.geneontology.org/amigo/term/GO:0016308
